porphobilinogen synthase activity
Arabidopsis thaliana, Gene Ontology annotations

Catalysis of the reaction: 2 5-aminolevulinate = 2 H2O + H+ + porphobilinogen.

Identifier: GO:0004655
Synonyms: aminolevulinate dehydratase activity; delta-aminolevulinic acid dehydratase activity
Parent terms: is a hydro-lyase activity
Aspect: molecular function
Evidence codes: IBA biological aspect of ancestor; IEA electronic annotation

Genes annotated directly (2):
- HEMB1 (Aldolase superfamily protein): enables, IEA; IBA
- hemb2 (Aldolase superfamily protein): enables, IEA; IBA
